dystroglycan complex
Homo sapiens, Harmonizome dataset COMPARTMENTS Text-mining Protein Localization Evidence Scores

A protein complex that includes alpha- and beta-dystroglycan, which are alternative products of the same gene; the laminin-binding component of the dystrophin-associated glycoprotein complex, providing a link between the subsarcolemmal cytoskeleton (in muscle cells) and the extracellular matrix. Alpha-dystroglycan is an extracellular protein binding to alpha-laminin and to beta-dystroglycan; beta-dystroglycan is a transmembrane protein which binds alpha-dystroglycan and dystrophin. (Gene Ontology, GO_0016011)

Set type: cellular component
Association: protein-cellular component associations from automated text-mining of biomedical literature
Measurement: association by text-mining

Genes (68):
- DMD (dystrophin)
- DAG1 (dystroglycan 1)
- SGCG (sarcoglycan gamma)
- SGCD (sarcoglycan delta)
- SGCA (sarcoglycan alpha)
- SGCB (sarcoglycan beta)
- SSPN (sarcospan)
- SGCE (sarcoglycan epsilon)
- UTRN (utrophin)
- SGCZ (sarcoglycan zeta)
- DYSF (dysferlin)
- LAMA2 (laminin subunit alpha 2)
- CAPN3 (calpain 3)
- CAV3 (caveolin 3)
- SNTA1 (syntrophin alpha 1)
- FLNC (filamin C)
- MYOT (myotilin)
- FKRP (fukutin related protein)
- DTNB (dystrobrevin beta)
- FKTN (fukutin)
- ITGA7 (integrin subunit alpha 7)
- DRP2 (dystrophin related protein 2)
- EMD (emerin)
- POMK (protein O-mannose kinase)
- AQP4 (aquaporin 4)
- PRX (periaxin)
- ADHFE1 (alcohol dehydrogenase iron containing 1)
- MTFR1 (mitochondrial fission regulator 1)
- TRIM32 (tripartite motif containing 32)
- PRAMEF12 (PRAME family member 12)
- NRXN3 (neurexin 3)
- DNM2 (dynamin 2)
- NEB (nebulin)
- ELP1 (elongator acetyltransferase complex subunit 1)
- PLAGL1 (PLAG1 like zinc finger 1)
- ACTN2 (actinin alpha 2)
- PDK4 (pyruvate dehydrogenase kinase 4)
- VCL (vinculin)
- TUSC3 (tumor suppressor candidate 3)
- LAMB2 (laminin subunit beta 2)
- LMNA (lamin A/C)
- LDB3 (LIM domain binding 3)
- ACSS1 (acyl-CoA synthetase short chain family member 1)
- GPX7 (glutathione peroxidase 7)
- TTN (titin)
- TBX1 (T-box transcription factor 1)
- TENM1 (teneurin transmembrane protein 1)
- KCNJ12 (potassium inwardly rectifying channel subfamily J member 12)
- SPTB (spectrin beta, erythrocytic)
- TCAP (titin-cap)
- KIF21A (kinesin family member 21A)
- GLDN (gliomedin)
- KCNJ10 (potassium inwardly rectifying channel subfamily J member 10)
- SELENON (selenoprotein N)
- POMGNT1 (protein O-linked mannose N-acetylglucosaminyltransferase 1 (beta 1,2-))
- MYOZ1 (myozenin 1)
- SYNPO (synaptopodin)
- CAPN7 (calpain 7)
- MUSK (muscle associated receptor tyrosine kinase)
- LAMA4 (laminin subunit alpha 4)
- CRYAB (crystallin alpha B)
- MYOF (myoferlin)
- LAMA5 (laminin subunit alpha 5)
- BCAM (basal cell adhesion molecule (Lutheran blood group))
- NLGN2 (neuroligin 2)
- AQP9 (aquaporin 9)
- MGAT4C (MGAT4 family member C)
- GRB2 (growth factor receptor bound protein 2)
